Organism: Homo sapiens
Source: Enrichr library Rummagene kinases
Set type: gene sets mined from supplementary tables of open-access papers
Resource: https://rummagene.com/

Genes (50):
PDPK1, PIK3R4, JAK1, INPP5F, PPP1R11, RAF1, FOXO3, MAPK3, TSC2, GYS1, EIF2B1, PDE3B, MAPK1, IRS4, SH2B2, CRK, MAP2K2, FOXO4, PRKAG1, IRS2, TSC1, PIK3CD, MAP2K1, SGK1, VAMP2,
EIF2B2, SYNJ1, CRKL, PIK3CG, PPP1R3D, ATM, PTEN, RAPGEF1, AKT1, PPP1R10, MAPK8, PIK3R2, INPP5K, PRKAR1A, GRB2, PIK3CB, RPS6KB2, PDPK2P, PTPN1, PRKAG2, RRAS, PRKCZ, PPP1R14B, PPP1CA, OCRL

Gene set: PMC4608219-12920 2015 141 MOESM2 ESM.xlsx-Supp10 IR Signalling-Insulin Receptor Signalling 5 INSR
Study: PMC4608219
